Organism: Sus scrofa
Source: Gene Ontology annotations
Aspect: cellular component
Evidence codes: IBA biological aspect of ancestor; IEA electronic annotation

Genes annotated directly (5):
- ADAM10 (ADAM metallopeptidase domain 10): is active in, IBA | located in, IEA
- ITGB3 (integrin subunit beta 3): is active in, IEA
- NIPSNAP1 (nipsnap homolog 1): is active in, IEA
- OPRL1 (opioid related nociceptin receptor 1): is active in, IEA
- TMEM240 (transmembrane protein 240): is active in, IBA | located in, IEA

Genes annotated directly: located in, IEA (22):
ADGRL1 ADGRL2 CHRNA10 CHRNA2 CHRNA3 CHRNA4 CHRNA5 CHRNA6 CHRNA9 CHRNB2 CHRNB3 GPHN GRIN2A ITGA3 ITGB1 KCNK1 LRRC4 LRRC4B LRRC4C PRKCG RIMS4 SORCS3

Genes annotated directly: is active in, IBA (5):
- AKAP9 (A-kinase anchoring protein 9)
- SYDE1 (synapse defective Rho GTPase homolog 1)
- PNOC (prepronociceptin)
- PALM (paralemmin)
- SYDE2 (synapse defective Rho GTPase homolog 2)

Further genes annotated to more specific terms (259):
SHISA7, A0A287AG03, NETO2, ERBIN, UTRN, ABHD17B, SORCS2, MKLN1, SLITRK5, ICAM5, DMD, DRD1, GABRE, STX2, FGF22, SHISA8, ADAM22, CADM3, ERBB4, GRM5, CNTN6, GLRA3, IGSF9B, GRIK2, SLITRK3,
ERBB2, ERBB3, HCN1, OTOF, SYT1, GRIN2B, KCNMA1, CADM1, GRIA2, GABRR3, RGS9, IQSEC1, CACNG7, HTR3C, CACNG5, GABRA6, ZC4H2, HTR1B, LRRTM4, TAMALIN, PRRT1, SEMA4B, GABRB1, GRIK5, CRHR1,
LIN7B, KCNJ3, GRM3, CACNG4, NSG1, ROBO2, LRFN5, KCTD8, ATAD1, CLSTN1, ANP32E, LRFN2, KCNC1, CACNG2, VWF, GRIN2C, CHRNB1, DRD2, ADCY8, ADAM23, GRIK4, GPR158, GABRB3, GRIN3A, A0A287AA37,
LRRTM2, NECTIN3, DLG2, SLC8A1, CACNA2D3, CTNNB1, CLSTN3, GABRA5, LIN7A, SLC8A2, GRIK3, CHRNA1, UNC13C, SHANK1, LHFPL4, NRP2, GRIN3B, GABBR2, IGSF21, CLCN2, NECTIN1, FZD3, SYT7, DAGLA, KCTD12,
DCC, CBLN1, GSG1L, GABRA3, GABRG1, CACNG8, GABBR1, CSPG5, SHISA9, KCNC2, LOC100512810, LRRTM3, CNR1, ABHD17C, DNM2, CLSTN2, DGKB, EPHA4, STX11, F1RQP6, GRIA4, CPLX3, NOTCH1, NRXN1, KCNC3,
CNTN5, IQSEC3, GLRA2, LOC100525376, GABRB2, F2R, UNC13A, PI4K2A, GRIA3, GAD2, TENM2, RPH3A, GLRB, SLITRK1, ELFN1, GPER1, FAIM2, CACNA2D1, GABRR1, ELFN2, NETO1, KCNC4, TMEM108, ABHD17A, SYNDIG1,
GPR151, A0A287A3M1, PLPPR4, GABRG2, SRGAP2, SLC5A7, CHRNA7, FLRT3, TRAPPC4, GABRA2, CHRM5, SYAP1, SLC6A2, IQSEC2, SLC1A6, EPHB2, SUSD4, LOC100156142, EFNB1, GABRA4, ADGRL3, NTNG2, GLRA1, KCND1, C1QA,
NTM, DLG1, KCTD16, LRFN3, ZNRF2, CHRM3, FLRT2, TRPV1, CACNA1C, ASIC1, LPAR2, HTR3A, CHRM1, PTPRO, RGS7BP, HTR3B, CNTNAP4, LRFN1, FMR1, VANGL2, DAG1, HSPA8, SCRIB, CHRM2, GRM1,
GABRG3, PCDH17, CACNG3, GPR179, MPP2, NRP1, IL31RA, CNTN1, RIMS3, GRIN1, GRM2, GRIK1, A0A287A4G3, GRID1, CHRNG, SEMA4C, SLC12A5, GRIPAP1, ANK3, KCNJ9, PDE2A, CHRM4, C1QC, KCNB1, RIMS1,
ATP2B1, NSG2, GRID2, GABRR2, SNAP91, TMUB1, CALY, LOC100155738, ADGRB3, GABRA1, GRIA1, SLC6A6, ABHD6, LINGO2, ATP2B2, LRRTM1, ATP6AP2, LIN7C, EFNB2, CACNA1A, KCND2, GRID2IP, NRXN3, MUSK, NLGN1,
CHRND, RAB3GAP2, ANK2, CRKL, GRIN2D, CNTN2, SYP, PRRT2, ADCY1

GO term: synaptic membrane
A specialized area of membrane on either the presynaptic or the postsynaptic side of a synapse, the junction between a nerve fiber of one neuron and another neuron or muscle fiber or glial cell.
Identifier: GO:0097060
Parent terms: is a plasma membrane region; part of synapse
Child terms with annotated genes: dendritic spine membrane (9); presynaptic membrane (95); postsynaptic membrane (221); presynaptic active zone membrane (20); presynaptic endocytic zone membrane (2); extrinsic component of synaptic membrane (6); postsynaptic specialization membrane (102)
